Gene set: NPRL2
Species: Homo sapiens
Database: Harmonizome dataset Pathway Commons Protein-Protein Interactions
Description: nitrogen permease regulator-like 2 (S. cerevisiae).  (NCBI Entrez Gene Database, 10641)
Link: http://www.ncbi.nlm.nih.gov/gene/10641
Set type: interacting protein
Association: protein-protein associations from low-throughput or high-throughput protein-protein interaction data
Measurement: association by data aggregation

Genes (11):
UBC, UBE2M, CDKN1A, MAX, HSP90AA1, NPRL3, MYC, TAF1, ANXA7, HNF4A, PRKAR1A
